glycine N-acyltransferase activity
Bos taurus, Gene Ontology annotations

Catalysis of the reaction: acyl-CoA + glycine = CoA + N-acylglycine.

Identifier: GO:0047961
Parent terms: is a amino acid acyltransferase activity
Aspect: molecular function
Evidence codes: IBA biological aspect of ancestor; IEA electronic annotation

Genes annotated directly (2):
- GLYAT (glycine-N-acyltransferase): enables, IEA; IBA
- GLYATL3 (glycine-N-acyltransferase like 3): enables, IEA; IBA

Genes annotated directly: enables, IEA (5):
- GAT (glycine-N-acyltransferase-like)
- GLYATL2 (glycine-N-acyltransferase like 2)
- LOC104974345 (glycine N-acyltransferase-like)
- LOC112441481 (glycine N-phenylacetyltransferase-like)
- LOC518623 (glycine-N-acyltransferase-like)
